# egl-27 (Egg-laying defective protein 27;GATA-type domain-containing protein)

Organism: Caenorhabditis elegans
Source: TransmiR v3, ChIP-seq

Level 1: binding at a predicted promoter (2):
cel-mir-239a, cel-mir-249
